Organism: Mus musculus
Source: miEAA, GO Annotations indirect mature

microRNAs (3):
mmu-miR-15a-5p, mmu-miR-340-5p, mmu-miR-34b-5p

microRNA set: meiotic DNA integrity checkpoint signaling (GO:0044778)
